Organism: Homo sapiens
Source: Enrichr library lncHUB lncRNA Co-Expression
Set type: genes whose expression correlates most with the named gene across public RNA-seq samples
Resource: https://amp.pharm.mssm.edu/lnchub/

Genes (100):
CTNND2, HIPK2, GLUD1, ADCY2, ADCY8, MLC1, GFAP, GPRC5B, ABAT, PURG, ACBD5, IQCJ-SCHIP1, SYT11, FAM107A, CASTOR3P, DCLK2, PLEKHB1, MTURN, SLC25A53, SH3GL2, GPM6A, HEPACAM, PTPRD, IL17D, NCAM1,
FUT9, IGIP, QKI, PEA15, DTNA, GABRG1, GRIK4, DENND5A, POU3F3, IQCK, NTRK2, SNN, PRKCA, MTSS2, RND2, LIX1, PMP2, DYNC1LI2, PPP2R2B, RAB41, PTPN11, CLIP2, ZHX3, DNAJC18, AHCYL1,
SCD5, TTYH1, NACC2, SCHIP1, BBS2, ID2, ADAM22, KBTBD11, RFX4, RFTN2, GPM6B, ETNPPL, HEPN1, NRXN1, CDH20, GALNT13, ENHO, MAP4, MASP1, ADCYAP1R1, LUZP2, DAAM2, SLCO1A2, PHYHIPL, PCYT1B,
KLHL32, KCNN3, SALL2, SPAG9, FAM168A, PAQR6, P2RY12, MRO, POU6F1, TJP2, KCNJ10, APC2, TMOD2, APC, NDRG2, FMN2, KIF1B, FEZ1, WASF3, AMER2, GPR75, THRA, RASSF4, B3GAT2, CADM2

Set: ID2-AS1
